RELA (RELA proto-oncogene, NF-kB subunit)
Homo sapiens, ChEA3 tissue library, heart

Content: genes co-expressed with the factor in samples of this tissue

Co-expressed genes (300):
AKT1S1, TESK1, PRR14, PIP5K1C, SDF4, UBAP1, CLPTM1, ATP6AP1, PPARD, PEF1, RHOG, SYVN1, MAPK3, GPR137, B4GALT3, TMEM115, TMEM214, GRINA, CAPNS1, RBCK1, RXRB, TATDN2, CCM2, MED15, ZDHHC5,
TPD52L2, SRPRA, SIRT7, RHOC, TOLLIP, PACS1, GDI1, GNA11, CYB5R3, TMEM184B, CDC37, SZRD1, RRAGA, TICAM1, CD151, CTSA, RABGGTA, STAT6, FAM234A, ARL8A, SLC12A4, CSNK1D, AUP1, HDAC7, TMEM150A,
ARHGDIA, CYB561D1, TMBIM1, GSK3A, SSH3, IQSEC2, ZDHHC8, ARSA, RING1, CD99L2, TEX261, TAX1BP3, SLC61A1, SCAMP2, RIC8A, GALNS, STX5, SIRT6, SLC35C1, PPP1R11, BSDC1, LZTR1, TADA3, TPRA1, ANAPC2,
BCAP31, SFXN3, IKBKG, TRAPPC3, CDIPT, TXNDC11, ARHGAP23, SIDT2, DDA1, GORASP1, DXO, CD99, JOSD1, SSU72, NAA10, VPS26B, PXN, RAB5C, B3GAT3, COPS7A, UBAC2, NUCB1, GPX1, ZFPL1, BLOC1S3,
CIDECP1, TCTA, TSPAN17, MGAT4B, ZNF319, TMEM230, CARD19, TBC1D17, AGPAT1, TRIM26, GIPC1, SEC24C, MYO1C, SHFL, SGSH, CANT1, LMF2, NCDN, NPR2, CLSTN1, MLLT1, ASCC2, PTTG1IP, TYK2, RP11-864I4.1,
PRAF2, TNFRSF1A, FAM50A, ABCD1, BTN2A1, GIT1, EFEMP2, GNB2, TRAPPC14, TMEM63B, TRIM3, RARA, NCKAP5L, PIGT, ZFYVE19, NADK, SYDE1, SLC27A4, CLCN7, PIGS, USP20, IDUA, IGHMBP2, DYNLRB1, PLEKHO2,
EHD1, CD320, GMPPA, HPS1, ACTR1A, PARP3, GFUS, GAA, SWI5, WRAP73, CDC42EP1, MYL5, WDR45, NAXD, C11orf68, SLC35A4, PEX5, YIPF1, PLOD3, TMEM222, GPC1, GPAT4, TMEM175, CTIF, INTS15,
INF2, SMPD1, ROM1, ZFAND2B, CHPF, ZNF408, PPP2R5B, REXO1, TECPR1, APH1A, SLC38A10, CEP170B, SUPT5H, TBC1D20, FAM219A, ZNF703, LAMTOR1, TMEM127, STX10, NFKBIL1, CHMP7, GAK, ELOVL1, DDX49, PIAS3,
NFKB2, AAR2, SMPD2, MTCH1, LIME1, AP2A2, PTPN23, ZFYVE1, ZNF213, CTSD, RASSF1, TRIM62, GLTP, SLC66A1, EMC7, CAPZB, SLC25A28, PLPPR2, VAMP3, HSBP1L1, LCAT, UBALD1, ZYX, CTU2, AGAP3,
SNX17, NKIRAS2, NPDC1, LY6E, TNIP2, DCTN3, CHMP1A, SKI, GUK1, PSMD13, TMEM86B, ZER1, TFE3, HEBP1, TMEM109, MANBAL, EMP3, PI4K2A, WDR83OS, RFNG, ZDHHC16, DPAGT1, MED25, PSMD3, MRPL43,
TBC1D10B, NATD1, CLPP, UBE2Z, TRMT61A, ERGIC1, TBC1D25, RPS6KA4, PLP2, BORCS8-MEF2B, MBD1, NAGK, YKT6, TBC1D9B, B4GALT2, UBL7, MAP2K7, NCSTN, SLC39A7, COASY, CENPT, RTL8C, HARS1, AP5Z1, PEPD,
IRAK1, AP2S1, GSS, TBC1D13, PXDC1, ATP6V0B, MAP2K2, RER1, MYL12B, EVI5L, IRF9, TUBG2, TNIP1, ATN1, WBP1L, YIF1A, ABCA2, TERF2IP, ADAM15, ZNHIT1, RAB11FIP5, PIP4P1, MED26, HS1BP3, CIC
